Organism: Homo sapiens
Source: Enrichr library HuBMAP ASCTplusB augmented 2022
Set type: marker genes of a cell type
Resource: https://hubmapconsortium.github.io/ccf-asct-reporter/

Genes (112):
ATXN7L3 BCL11B BRPF3 BTBD6 CAMSAP1 CD2 CD247 CD3D CD3E CD5 CD6 CD7 CD8A CD8B CDC25B CENPB CHMP4B CTLA4 CXorf65 DNAJB2 DTHD1 EHBP1L1 EOMES FAM219A FCRL3
FCRL6 FURIN GNLY GPR137 GRAP2 GZMA GZMH GZMK GZMM HIRA ICOS IGHV4-34 IL2 IL2RB IL4R JAKMIP1 KCTD2 KLRB1 LCK LSM14B MAL MGAT4B NACC1 NELL2 NFE2L1
NME1 NOP9 ODC1 ORMDL3 PANX1 PATL1 PBX2 PGAP6 PHF13 PHF2 POFUT2 PPP1R12C PPP1R9B PPP3R1 PRF1 PRPF19 PSAT1 PVRIG PYCR1 RAB35 RETSAT SENP3 SH2D1A SH3BP5L SIRPG
SIT1 SKI SLAMF1 SLC25A25 SLC30A1 SLC39A7 SMPD1 SOCS1 SPOCK2 SPRYD3 STAT1 STS TADA2B TAF5L TAOK2 TBX21 TECPR2 TEX261 THEMIS TNF TRAC TRAM2 TRAPPC10 TRAT1 TRBC1
TRDC TSPAN17 UBASH3A UPF1 WARS1 ZAP70 ZC3H12A ZDHHC5 ZMYND19 ZNF646 ZNF710 ZNF831

Gene list: CD4 T Cell Effector Memory CD45RA - Bone Marrow
